GTF2IRD1 (GTF2I repeat domain containing 1)
Homo sapiens, ChEA3 tissue library, hematopoietic

Content: genes co-expressed with the factor in samples of this tissue

Co-expressed genes (300):
USHBP1, PLA2G4C, MOGAT3, NPFFR1, PDE4C, SSTR2, TCF23, TYRO3, CA5A, BMPR1A, DACT3, ZNF382, MYO15A, SULT2A1, TSPAN10, SCN3B, CHST6, GGT6, PLPP2, DRAXIN, TSLIG3C, PGBD5, SLC29A4, PIGR, CA6,
FUT2, SYNPO2L, TACC2, SLC28A2, RP11-286N22.8, HAMP, PRKN, RIMS2, CYP17A1, AC073065.3, MYH7B, A1BG, ZNF19, FBLIM1, MAST1, PCDHB1, ADAMTS4, KCTD19, ZNF774, FBXO48, TLCD2, DENND2A, CCBE1, CAMK2B, SLC1A6,
AC016712.1, CFAP74, FITM2, SAMD5, RP11-15G8.1, ZNF713, SCIN, DENND2C, CPT1C, CHST5, ZNF843, SLC7A14, ZBTB8B, Z97634.3, PKD1L2, PROSER3, POPDC1, RPLP0P2, PCDHA5, C3orf70, RBM22P2, P2RX5-TAX1BP3, MOBP, CFAP251, GLB1L3,
SH2D3A, FLJ42102, FER1L4, HCAR1, YWHAQP5, SLC16A10, LRRC74B, ADAM29, WNT9B, LGI1, CCR4, CTRC, IQANK1, BNIP3P28, ATCAY, STRA6, FBXO27, DMWD, SVOP, ARPIN, GJC1, SLC24A2, PLXDC1, SCRG1, MANSC1,
MDS2, HAP1, DNAL1, TMEM130, RP11-58E21.1, ITIH5, PPP1R13L, KSR2, MAS1, GREB1, RP11-473P24.2, SHH, FARP1, C5AR2, RNF207, KB-1980E6.2, CHDH, HERC2P8, VSTM4, PCDHA10, TERB1, ATP6V0D2, AP4S1, SPIRE2, HES2,
RP11-382D8.5, HERC2P5, RBFOX3, SYP, SPATA17, ZNF716, PRELP, ONECUT3, STMND1, CYP2B7P, ZDHHC8BP, SLITRK2, C2orf92, PRR27, AC110926.4, MARVELD3, TFAP4, NANOG, OTUD7B, TNNT2, ZIK1P1, DSG3, ZNF793, CX3CL1, HSPA4L,
AL354828.2, KIR3DX1, CNDP1, PCDHA9, CCDC40, GPR83, MAPT, BCAS4, ARHGEF4, ZNF483, NRXN3, LASP1NB, DDX25, KCNK3, PRSS27, PLXNA3, PSPN, RP11-229P13.2, CTD-2521M24.4, EML1, METTL2B, AS3MT, HFE, LRRC36, CYP3A43,
GTF2IRD2, ERN2, COLEC12, CTB-147N14.7, RP11-483E23.12, RP11-536P16.11, CH17-184J24.5, ADGRF1, RP11-529J17.5, RP11-17E15.1, FXYD6P3, AC005042.1, AC006499.9, AC007322.5, AC008622.1, AC008641.1, AC011380.1, AC012363.1, AC016734.1, AC018902.1, AC022210.1, AC026449.1, AC055866.1, AC069499.1, AC073130.2,
AC091304.1, AC098784.1, AC104581.1, AC105009.1, AC126407.1, AL049872.1, AL138751.1, AL158839.1, AL356135.1, AP001888.1, CR759815.1, CR847794.1, CT476828.15, CT476828.7, CT476828.8, CTD-2031P19.4, GU182354.5, GU182358.3, HCG19P, IGHD1-1, IGHD1-14, IGHD1-20, IGHD1-26, IGHD1-7, IGHD1OR15-1A,
IGHD1OR15-1B, IGHD2-21, IGHD4-11, IGHD4-17, IGHD4-23, IGHD4-4, IGHD4OR15-4A, IGHD4OR15-4B, IGHD5-12, IGHD5-18, IGHD5-24, IGHD5-5, IGHD5OR15-5A, IGHD5OR15-5B, IGHD6-13, IGHD6-19, IGHD6-25, IGHD6-6, IGHD7-27, IGHV1OR16-2, IGHVIII-22-2, KRT18P53, NMTRS-TGA3-1, RP1-66C13.2, RP11-145M9.2,
RP11-157B13.10, RP11-23E10.5, RP11-324E6.8, RP11-395E19.5, RP11-432M8.4, RP11-435I10.6, RP11-467N20.8, RP11-552E4.4, RP6-166C19.17, RP6-166C19.18, RP6-166C19.20, RP6-166C19.23, RPL41P5, TRBD1, TRDD1, TRDD2, TRDD3, TSPY16P, USP9YP22, USP9YP24, WI2-1043J20.1, RP11-627K11.5, IGHVII-62-1, GS1-388B5.8, AC087651.1,
TSPY21P, RAB36, RP5-1193P9.2, AC087499.8, AC063956.1, AC063956.2, CTD-2057D4.2, RP11-507A3.1, CT47A6, RP11-105L10.1, RP13-177J6.1, RP13-177J6.2, TRAPPC2P9, RP1-37N7.7, CTD-2579N5.4, ELOCP13, RP11-42I10.3, TSPY18P, TSPY19P, CH17-223I5.7, RP11-485B17.12, AC010154.2, KRTAP9-11P, CYP3A137P, KSR1P1
